# intraciliary transport

Organism: Homo sapiens
Source: Harmonizome dataset GO Biological Process Annotations
Set type: biological process
Association: gene-biological process associations from curated gene annotations
Measurement: association by literature curation

The bidirectional movement of large protein complexes along microtubules within a cilium, mediated by motor proteins. (Gene Ontology, GO_0042073)

Genes (28):
ARL3 BBS12 CEP131 CILK1 DYNC2H1 IFT122 IFT140 IFT20 IFT27 IFT43 IFT46 IFT52 IFT54 IFT56 IFT57 IFT70A IFT70B IFT74 IFT81 LCA5 NME7 PCM1 RPGR SSNA1 SSX2IP
TTC21B WDR19 WDR35

Link: http://amigo.geneontology.org/amigo/term/GO:0042073
